Set: H3K9me3 osteoblast hg19
Species: Homo sapiens
Database: Enrichr library ENCODE Histone Modifications 2015
Set type: genes marked by a histone modification in a cell type, from ChIP-seq
Resource: http://genome.ucsc.edu/ENCODE/downloads.html

Genes (1996):
AA06, AARD, ABCA11P, ABCC12, ABCC13, ACMSD, ACO1, ACOT12, ACOXL, ACR, ACTBL2, ACTC1, ACTL8, ACVR1B, ADAM18, ADAM30, ADAM3A, ADAMTS16, ADAMTSL3, ADARB2, ADARB2-AS1, ADCY10, ADCY2, ADCY8, ADCYAP1,
ADGRL3, ADORA2A-AS1, ADRA1D, ADSL, AEBP2, AFG3L1P, AGBL1, AIFM3, AJAP1, ALDOB, ALX1, ALX3, AMBP, AMN, AMPH, ANGPTL2, ANGPTL8, ANKRD26P3, ANKRD30BL, ANKRD34C, ANKRD54, ANKRD7, ANPEP, ANXA10, APCDD1L,
APCS, API5, APOB, APOL1, APOL2, APOL3, APOL4, APOL6, AQP4, ARAP2, ARHGAP20, ARHGAP39, ARHGAP6, ARHGAP8, ARHGEF9, ARNT2, ARRDC4, ASB12, ASB2, ASPHD2, ASTN2, ASXL3, ATF3, ATF4, ATP10B,
ATP4B, ATP6V1G3, ATP9B, ATXN7L3B, ATXN8OS, B3GALT1, B3GAT1-DT, BARHL1, BARHL2, BASP1P1, BCHE, BDH1, BEND2, BHLHE22, BHMT2, BID, BIK, BIRC8, BOK, BPIFA2, BPIFB2, BRD1, BRD7, BRINP2, BTF3P11,
BTNL8, C10orf53, C15orf32, C15orf40, C16orf78, C16orf90, C17orf67, C19orf18, C19orf38, C1orf210, C1orf87, C1RL-AS1, C22orf31, C3P1, C6orf118, C6orf120, C8A, C8B, C9orf72, CA10, CA12, CABIN1, CABS1, CACNG1, CACNG2,
CACNG3, CACNG5, CADM2, CALM3, CALN1, CAMK1G, CAPN6, CAPZA3, CARD18, CASC16, CASTOR1, CBR1, CBY2, CCDC166, CCDC180, CCDC71, CCDC80, CCDC85A, CCL11, CCL18, CCL2, CCL7, CCL8, CCN1, CCNB2,
CCNDBP1, CCR2, CCR6, CCR7, CCSER1, CCT8L2, CD1C, CD1E, CD2, CD24, CD300LD, CD53, CD5L, CDC27, CDH19, CDH26, CDH4, CDH6, CDH7, CDH8, CDH9, CDHR3, CDIP1, CDKN2A, CDKN2A-AS1,
CDKN2B, CDRT4, CDS1, CDX4, CECR7, CELSR1, CENPBD1P, CEP152, CER1, CERK, CERS5, CERS6, CFAP107, CFAP157, CFAP47, CFAP77, CGN, CHORDC1, CHRM3, CIMIP2B, CIMIP4, CLCA1, CLEC3A, CLEC5A, CLSTN2,
CLVS1, CLVS2, CNBD1, CNGB3, CNR1, CNTFR, CNTNAP2, CNTNAP4, CNTNAP5, COL25A1, COL6A2, CPA4, CPXM1, CRBN, CRELD2, CRIPAK, CRISP1, CRISP2, CRISP3, CRKL, CRP, CRYBB1, CSF2RA, CSF2RB, CSN1S1,
CSN1S2AP, CSN1S2BP, CSN2, CSN3, CSNK1E, CST11, CSTF2, CTBP1, CTNNA2, CTNND2, CXCL14, CXorf51A, CXorf51B, CYLC1, CYLC2, CYP17A1, CYP19A1, CYP1A1, CYP1B1, CYP2C8, CYP2C9, CYP2J2, CYP7B1, CYRIA, CYTH4,
CYYR1, DAB1, DACH1, DAOA, DAOA-AS1, DCAF17, DCAF4L2, DCANP1, DCDC1, DCTN3, DCX, DDAH1, DDX19B, DDX25, DEFB110, DEFB112, DEFB113, DEFB114, DEFB115, DEFB116, DEFB118, DEFB119, DEFB133, DEGS2, DELEC1,
DGCR8, DIO3, DIRAS2, DIRAS3, DLGAP1, DLGAP2, DLX4, DMAC1, DMGDH, DMRT2, DMRT3, DNAH14, DNAH9, DNAJA1P5, DNAJB7, DNAL4, DPH2, DPP10, DPPA2, DPPA4, DPYSL2, DRG1, DSC1, DSC3, DSCAM,
DSCAM-AS1, DTWD1, DUOX1, DUOXA1, DUSP10, DUSP22, EBLN3P, EBNA1BP2, EDN2, EGFLAM, EGLN3, EHD4, EIF3L, EIF5A2, ELFN1, ELMO1, ENDOG, ENTPD8, EPB42, ERCC4, ERI3, ERICH1, ERMP1, ESPNP, ESR2,
ESRG, ESRRG, EVX2, EWSR1, EXO5, EXOSC2, F13A1, F3, F9, FAAH, FAAH2, FAM110C, FAM163A, FAM169BP, FAM181A, FAM181A-AS1, FAM181B, FAM20A, FAM227B, FAM47A, FANK1, FASLG, FBLL1, FBXL22, FBXO15,
FBXO39, FCER1A, FCN1, FCRL1, FCRL2, FCRL3, FDCSP, FEM1B, FEM1C, FERD3L, FGD3, FGF12, FGF9, FGFR2, FILIP1, FLJ25363, FLJ31662, FLJ35282, FLJ45079, FLJ45983, FLJ46066, FLJ46257, FLRT3, FMO6P, FMO9P,
FMOD, FMR1, FMR1-AS1, FMR1NB, FN3K, FOLR3, FOXA1, FOXB1, FOXB2, FOXD3, FOXE1, FOXF1, FOXG1, FOXO3B, FPGT, FPGT-TNNI3K, FPR3, FRMD4A, FRMD6, FRMPD1, FRMPD4, FSCB, FSHB, FSHR, FSIP2,
FTSJ3, FZD10, FZD2, GAB4, GABRA1, GABRA2, GABRA3, GABRA5, GABRA6, GABRB2, GABRB3, GABRE, GABRG1, GABRG2, GABRG3, GALNT9, GALNTL5, GALR1, GAS2, GAS6, GAS7, GASK1A, GBP4, GC, GDI1,
GFI1, GIMAP1-GIMAP5, GIMAP4, GIMAP6, GJA4, GJB3, GJB4, GJB5, GJD2, GK2, GLIS1, GLIS3, GNB1L, GNG12, GNL3L, GNPDA2, GOLT1A, GORASP2, GP2, GPR101, GPR139, GPR141, GPR143, GPR149, GPR174,
GPR50, GPR87, GPR88, GPRIN2, GREB1L, GREM1, GRIA3, GRIA4, GRID2, GRIK1, GRIK2, GRIK3, GRIN2A, GRIN2B, GRIN3A, GSC, GSC2, GSTA5, GSX1, GTF2A2, GUCA1C, GUCA2A, GUCA2B, GUSBP10, GYG2,
GZMB, H2BW1, H3C6, HCCS, HCK, HCN1, HCN4, HDC, HECW1, HJURP, HLF, HLX, HMG20A, HMGB3, HMGB4, HNRNPCL1, HOXB13, HOXB3, HOXB4, HOXB5, HOXB6, HOXB7, HOXB9, HOXD10, HOXD3,
HOXD9, HPGD, HRNR, HS3ST4, HS6ST3, HSD52, HSFY1P1, HSP90AA4P, HSP90AA6P, HSPA2, HTN1, HTN3, HULC, HYI, ICA1, ID2B, IDH3G, IFI44L, IFNA1, IFNA2, IFNA22P, IFNA5, IFNA6, IFNA8, IFNB1,
IFT27, IFT88, IGFL2, IGFL4, IGSF1, IGSF3, IGSF9B, IL19, IL1RAPL1, IL20, IL22RA2, IL24, IL2RB, IL33, IL36A, IL36B, IL36G, IL37, IL38, IL5RA, IMPACT, IMPG1, INSYN1, IQCF3, IQCJ,
IQCJ-SCHIP1, IQSEC1, IRX2-DT, ISG20, ISL1, ISL2, ISLR, ITGA11, JAKMIP1, JUN, KBTBD12, KBTBD7, KC6, KCNA3, KCNG2, KCTD8, KDM3A, KDM3B, KHDRBS2, KHDRBS3, KIAA1217, KIR3DL1, KIR3DL3, KIR3DX1, KISS1,
KLF13, KLF14, KLF15, KLHDC7B, KLHL1, KLHL35, KLHL9, KLRC1, KLRD1, KPLCE, KRT13, KRT15, KRT19, KRT23, KRT25, KRT26, KRT27, KRT31, KRT32, KRT33A, KRT33B, KRT34, KRT35, KRT36, KRT37,
KRT38, KRT39, KRT9, KRTAP1-1, KRTAP1-3, KRTAP1-5, KRTAP10-11, KRTAP10-4, KRTAP10-7, KRTAP10-8, KRTAP10-9, KRTAP11-1, KRTAP15-1, KRTAP16-1, KRTAP17-1, KRTAP19-1, KRTAP19-2, KRTAP19-3, KRTAP19-4, KRTAP19-5, KRTAP19-6, KRTAP19-7, KRTAP19-8, KRTAP2-2, KRTAP20-2,
KRTAP21-2, KRTAP22-1, KRTAP22-2, KRTAP23-1, KRTAP26-1, KRTAP27-1, KRTAP4-1, KRTAP4-11, KRTAP4-12, KRTAP6-3, KRTAP8-1, KRTAP9-1, KRTAP9-4, KRTAP9-9, KSR1, L3MBTL4, LARGE1, LCE1A, LCE1B, LCE1C, LCE1D, LCE1E, LCE1F, LCE2A, LCE2B,
LCE2C, LCE2D, LCE3A, LCE3D, LCE3E, LCE4A, LCN8, LDHAL6B, LEMD1, LEP, LEPR, LEPROT, LHFPL7, LHX1, LINC00052, LINC00092, LINC00114, LINC00251, LINC00293, LINC00305, LINC00308, LINC00317, LINC00320, LINC00323, LINC00488,
LINC00583, LINC00588, LINC00652, LINC00670, LINC01194, LINC01235, LINC01446, LINC01530, LINC01550, LINC01551, LINC01555, LINC01559, LINC02167, LINC02393, LINC02694, LINC02872, LINC02897, LINC03103, LINGO2, LIPI, LOC100101266, LOC100124692, LOC100128164, LOC100128398, LOC100128496,
LOC100128714, LOC100128787, LOC100128946, LOC100128977, LOC100129138, LOC100129520, LOC100130148, LOC100130155, LOC100130331, LOC100130386, LOC100130480, LOC100130581, LOC100130700, LOC100130899, LOC100130950, LOC100131060, LOC100131208, LOC100131496, LOC100132215, LOC100132273, LOC100132707, LOC100144603, LOC100144604, LOC100270679, LOC100270804,
LOC100287879, LOC100288814, LOC100289178, LOC100329135, LOC100379224, LOC100500773, LOC100505619, LOC100505715, LOC100505776, LOC100506012, LOC100506050, LOC100506122, LOC100506195, LOC100506321, LOC100506422, LOC100506433, LOC100506497, LOC100506585, LOC100506730, LOC100507055, LOC100507096, LOC100507205, LOC100507206, LOC100507217, LOC100507351,
LOC100507391, LOC100507651, LOC100526771, LOC100631378, LOC100859930, LOC144742, LOC147093, LOC148145, LOC148189, LOC148824, LOC149773, LOC158572, LOC158696, LOC1720, LOC254559, LOC255130, LOC255512, LOC282980, LOC283392, LOC283710, LOC283731, LOC283738, LOC283761, LOC284395, LOC284408,
LOC284551, LOC284576, LOC284788, LOC284801, LOC285084, LOC285401, LOC285484, LOC285501, LOC285577, LOC285593, LOC285878, LOC285889, LOC286083, LOC286238, LOC339290, LOC339298, LOC339685, LOC386758, LOC387895, LOC389676, LOC399708, LOC400654, LOC400655, LOC401177, LOC401320,
LOC401324, LOC401463, LOC440040, LOC440041, LOC440117, LOC440173, LOC440518, LOC440563, LOC440970, LOC441455, LOC442132, LOC494127, LOC641365, LOC642236, LOC643441, LOC644189, LOC644554, LOC645355, LOC645949, LOC646214, LOC646627, LOC647946, LOC648691, LOC649330, LOC653486,
LOC728392, LOC728558, LOC728716, LOC729678, LOC729862, LOC729911, LOC729950, LOC730811, LPA, LRG1, LRIF1, LRP2BP, LRRC1, LRRC3, LRRC3B, LRRC4C, LRRIQ3, LRRN1, LRRN2, LTF, LURAP1L, LUZP4, LY6H, LYPD3, LYPD5,
MACROD2, MACROD2-AS1, MAFF, MAGEE2, MAGT1, MAL2, MAMDC2, MAN2A1, MANEA, MAP1LC3C, MAP2K3, MAPDA, MAPT, MARCHF11, MARK2P9, MBD3L1, MBOAT4, MC2R, MCC, MCF2L, MCOLN2, MDGA2, MED27, MEF2A, MEFV,
MEGF11, METTL8, MGC15885, MGC16703, MGC27382, MIAT, MID1, MIF, MIF-AS1, MIMS2, MIMT1, MIR105-1, MIR105-2, MIR10A, MIR1238, MIR124-2, MIR1247, MIR1260A, MIR127, MIR128-2, MIR1297, MIR1301, MIR1306, MIR1324, MIR134,
MIR135A2, MIR137, MIR1468, MIR1469, MIR153-2, MIR154, MIR17, MIR17HG, MIR184, MIR185, MIR18A, MIR196A1, MIR199A1, MIR19A, MIR19B1, MIR204, MIR205, MIR2053, MIR20A, MIR211, MIR2113, MIR2114, MIR2116, MIR23C, MIR299,
MIR302F, MIR3123, MIR3147, MIR3148, MIR3167, MIR3169, MIR3170, MIR3175, MIR3177, MIR3185, MIR3194, MIR32, MIR3201, MIR323B, MIR329-1, MIR329-2, MIR3612, MIR3614, MIR3618, MIR3620, MIR3648-1, MIR3653, MIR3667HG, MIR3687, MIR3689A,
MIR3689B, MIR3689D1, MIR3689D2, MIR3689E, MIR3689F, MIR374A, MIR379, MIR382, MIR3909, MIR3910-1, MIR3910-2, MIR3914-1, MIR3914-2, MIR3916, MIR3924, MIR3974, MIR3977, MIR411, MIR4255, MIR4262, MIR4264, MIR4268, MIR4272, MIR4273, MIR4275,
MIR4276, MIR4278, MIR4289, MIR4290, MIR4291, MIR4300, MIR4303, MIR4307, MIR431, MIR4327, MIR433, MIR4420, MIR4471, MIR4473, MIR4475, MIR4476, MIR4478, MIR4480, MIR4490, MIR4493, MIR4514, MIR4520-1, MIR4520-2, MIR4643, MIR4654,
MIR4675, MIR4685, MIR4697, MIR4705, MIR4719, MIR4731, MIR4743, MIR4760, MIR4762, MIR4764, MIR4766, MIR4770, MIR4776-1, MIR4776-2, MIR4778, MIR485, MIR498, MIR504, MIR509-1, MIR509-2, MIR509-3, MIR514A1, MIR514A2, MIR514A3, MIR514B,
MIR515-1, MIR515-2, MIR518C, MIR518F, MIR519B, MIR519C, MIR520A, MIR520C, MIR520E, MIR526A1, MIR545, MIR548AL, MIR548AN, MIR548F2, MIR548F5, MIR548I4, MIR548J, MIR548W, MIR551B, MIR556, MIR570, MIR592, MIR595, MIR598, MIR622,
MIR648, MIR650, MIR651, MIR655, MIR658, MIR659, MIR663A, MIR663B, MIR668, MIR758, MIR759, MIR767, MIR873, MIR888, MIR890, MIR892A, MIR892B, MIR9-1HG, MIR9-2, MIR920, MIR92A1, MIR99A, MIRLET7C, MIRLET7D, MKRN3,
MLC1, MLLT10P1, MNDA, MOB3B, MON1B, MORC1, MORC2, MOV10L1, MPP1, MRGPRD, MRGPRX1, MROH2B, MROH7, MROH7-TTC4, MRPS11, MRPS30, MRRF, MS4A3, MS4A4A, MS4A7, MSL3B, MTARC1, MTFP1, MTMR1, MTMR8,
MUC12, MUC16, MUC20, MXRA5, MYADML, MYH1, MYH13, MYH2, MYH3, MYH4, MYH8, MYO16, MYO1B, MYO1H, MYOG, MYRIP, MYZAP, N4BP3, NAA11, NACA2, NACA4P, NAPSB, NBPF10, NCAM1, NCF4,
NCOA7, NDST4, NDUFA13, NDUFA6, NEDD1, NEFH, NELL1, NETO1, NEUROG1, NFASC, NGDN, NIBAN1, NKAIN2, NKAIN3, NKAPL, NKX2-3, NKX2-4, NKX2-6, NLGN4X, NLRP10, NLRP11, NLRP3, NLRP4, NLRP6, NLRP8,
NME8, NMUR2, NOL4, NOS3, NPAP1, NPFFR2, NPNT, NPSR1, NPTXR, NPY4R, NR2F2, NRBP2, NRG3, NRIP1, NT5C1A, NT5C1B, NT5C1B-RDH14, NTMT2, NUDT18, NUP210P1, NUP58, NWD2, NXF5, NXPE1, NXPE2,
NXPH1, OAS1, ODAM, OGT, OLFML2B, OLIG1, ONECUT1, OOSP2, OPCML, OPN5, OPRM1, OPRPN, OR10A5, OR10AD1, OR10G7, OR10G8, OR10G9, OR10H3, OR10H4, OR10J3, OR10J5, OR10K1, OR10Q1, OR10R2, OR10S1,
OR10T2, OR10X1, OR10Z1, OR11G2, OR11H2, OR11H4, OR11H6, OR11L1, OR13H1, OR14A16, OR14C36, OR14I1, OR1A1, OR1B1, OR1D2, OR1J1, OR1J4, OR1L1, OR1L3, OR1L4, OR1L8, OR1N1, OR1S2, OR2AT4, OR2C1,
OR2C3, OR2G2, OR2G3, OR2G6, OR2J2, OR2L2, OR2L3, OR2L8, OR2M1P, OR2M2, OR2M3, OR2M4, OR2M5, OR2M7, OR2S2, OR2T1, OR2T2, OR2T3, OR2T4, OR2T5, OR2T6, OR2T8, OR2W1, OR2W3, OR2W5,
OR2Z1, OR3A1, OR3A2, OR3A3, OR3A4P, OR4A15, OR4A16, OR4A47, OR4C11, OR4C12, OR4C15, OR4C16, OR4C45, OR4D5, OR4E2, OR4F15, OR4K13, OR4K14, OR4K15, OR4K17, OR4N5, OR4Q3, OR51G1, OR52E2, OR52E8,
OR5AC2, OR5AP2, OR5AR1, OR5AS1, OR5B12, OR5B17, OR5D16, OR5D18, OR5H1, OR5H14, OR5H15, OR5M10, OR5M11, OR5M8, OR5T1, OR5T2, OR5T3, OR5W2, OR6C4, OR6F1, OR6K2, OR6K6, OR6N1, OR6N2, OR6P1,
OR6Q1, OR6T1, OR6Y1, OR7D2, OR7E5P, OR8D1, OR8K3, OR8K5, OR8U1, OR8U3, OR8U8, OR9G1, OR9G4, OR9G9, OTOL1, OTUD5, OTUD6A, OTX1, OTX2, P2RX2, P2RX5-TAX1BP3, P4HA3, PACRG, PAH, PALM,
PAPOLB, PAPPA2, PAQR5, PAR1, PAR4, PARD6B, PASD1, PAX3, PAX5, PAX6, PAX6-AS1, PAX9, PCDHA1, PCDHA11, PCDHA12, PCDHA13, PCDHA2, PCDHA3, PCDHA4, PCDHA7, PCDHA8, PCDHA9, PCDHAC1, PCDHB1, PCDHB11,
PCDHB17P, PCDHB2, PCDHB3, PCDHB5, PCDHB6, PCDHB7, PCDHB8, PCDHB9, PCDHGA1, PCDHGA2, PCDHGA3, PCDHGA4, PCDHGA5, PCDHGA6, PCDHGA7, PCDHGA8, PCDHGA9, PCDHGB1, PCDHGB2, PCDHGB3, PCDHGB4, PCDHGB5, PCDHGB6, PCDHGB7, PCDHGB8P,
PCGEM1, PDE4DIP, PDGFD, PDGFRL, PDHA1, PDHA2, PDPN, PECAM1, PEG3, PEG3-AS1, PENK, PER3P1, PF4, PGAP4, PGBD1, PGR, PHB1, PHF21B, PHF2P1, PI4K2B, PIANP, PIAS1, PICSAR, PIGG, PIGR,
PIM3, PIP5K1B, PIRT, PITPNB, PIWIL1, PKDREJ, PKP2, PLA2G4F, PLAAT5, PLAU, PLD4, PLD5, PLEKHA5, PLEKHA6, PNLIP, PNMA2, POM121L12, PON1, POU4F1, PPDPFL, PPEF1, PPM1M, PPP2R5C, PPP3R2, PRAME,
PRB4, PRDM13, PREX2, PRIM2, PRKN, PRM2, PRMT6, PROM1, PRR20A, PRR20E, PRR32, PRSS37, PRUNE2, PSMB7, PSME3IP1, PTCH1, PTCHD4, PTGFR, PTH2R, PTOV1, PTPRC, PTPRD, PTPRN2, PTPRT, PURPL,
PUS3, PWAR5, PWARSN, PWRN2, PYDC2, PYHIN1, RAB11A, RAB3D, RAD23B, RALGPS1, RALGPS2, RALYL, RANBP17, RANBP6, RARRES2, RASGEF1C, RASL11A, RBMXL3, RBP7, RBPJ, RCVRN, RDH13, RDH16, REC114, REG1A,
REG1B, REG1CP, REG3A, REG3G, REREP3, RERGL, RFLNA, RGMA, RGS4, RGS6, RGS7, RHAG, RHCG, RHOJ, RIMS4, RLN2, RMST, RNF133, RNF144A, RNF148, RNF20, RNF32, ROCK1P1, ROR2, RORB,
RPA2, RPL10, RPL23P8, RPL3, RPRM, RPS12, RPS27L, RPS7P5, RPTN, RSAD2, RSPRY1, RTL10, RUNDC3B, RUSC2, RYR2, S1PR3, SACK1G, SAMD13, SATB1, SATL1, SBF1P1, SCAMP5, SCG3, SCGB1C1, SCGB2B2,
SCMH1, SDK1, SDR42E1, SEC14L2, SEC14L3, SEC62, SEL1L, SEL1L2, SEMA6A, SEMA6D, SEPTIN3, SERPINA5, SERPINA7, SERPINA9, SERPINI2, SERTM2, SFI1, SFTA3, SH3BGR, SH3GL3, SHANK2, SHANK3, SHC4, SHE, SHH,
SHISA6, SHISA9, SHISAL1, SHISAL2A, SHROOM2, SIM1, SIRPB2, SIRPD, SIX6, SKOR1, SLC10A4, SLC13A5, SLC15A1, SLC15A4, SLC24A3, SLC25A17, SLC25A51P1, SLC27A2, SLC32A1, SLC44A3, SLC5A4, SLC66A1LP, SLC6A1, SLC6A5, SLC7A10,
SLCO1B1, SLCO1B3, SLCO1B7, SLFN12L, SLITRK1, SLITRK2, SLITRK3, SLITRK4, SLITRK5, SLITRK6, SMAD3, SMC2, SMCO1, SMDT1, SMPX, SMR3A, SMR3B, SMTNL2, SNAP25, SNAP91, SNAR-E, SNHG14, SNORA33, SNORA65, SNORA70,
SNORA70C, SNORA70G, SNORD100, SNORD101, SNORD107, SNORD108, SNORD109A, SNORD109B, SNORD113-2, SNORD115-1, SNORD115-10, SNORD115-11, SNORD115-12, SNORD115-13, SNORD115-14, SNORD115-15, SNORD115-16, SNORD115-17, SNORD115-18, SNORD115-19, SNORD115-2, SNORD115-20, SNORD115-21, SNORD115-22, SNORD115-23,
SNORD115-24, SNORD115-25, SNORD115-26, SNORD115-27, SNORD115-29, SNORD115-3, SNORD115-30, SNORD115-31, SNORD115-32, SNORD115-33, SNORD115-34, SNORD115-35, SNORD115-36, SNORD115-37, SNORD115-38, SNORD115-39, SNORD115-40, SNORD115-41, SNORD115-42, SNORD115-43, SNORD115-6, SNORD115-7, SNORD115-8, SNORD115-9, SNORD116-10,
SNORD116-11, SNORD116-12, SNORD116-13, SNORD116-14, SNORD116-15, SNORD116-16, SNORD116-17, SNORD116-18, SNORD116-19, SNORD116-20, SNORD116-21, SNORD116-22, SNORD116-23, SNORD116-24, SNORD116-25, SNORD116-26, SNORD116-27, SNORD116-28, SNORD116-29, SNORD116-5, SNORD116-8, SNORD12, SNORD12B, SNORD12C, SNORD139,
SNORD15A, SNORD64, SNORD83A, SNORD83B, SNRPN, SNTG1, SNURF, SNX16, SNX8, SOX11, SOX2-OT, SOX30, SP4, SP8, SP9, SPACA7, SPAG6, SPAM1, SPANXD, SPANXN1, SPANXN2, SPANXN3, SPANXN4, SPATA16, SPATA19,
SPATA31F2P, SPATA31H1, SPATA41, SPATA8, SPEM1, SPIN4, SPINK5, SPP2, SPRY3, SPTBN5, SQLE, SSTR1, SSTR2, SSTR3, SSX2IP, ST20-AS1, ST20-MTHFS, ST6GALNAC1, ST8SIA2, ST8SIA6, STK38L, STMN2, STRA6, SULT1B1, SULT1E1,
SULT4A1, SUMO3, SUN5, SYCE1L, SYCP2, SYT13, TAB3, TAC1, TACC2, TAF7, TAFA1, TAFA2, TAFA5, TAL1, TARM1, TAS1R3, TASOR, TBC1D10A, TBC1D21, TBC1D22A, TBC1D3, TBC1D3F, TBX20, TBX22, TC2N,
TCHH, TCHHL1, TDRD10, TECRL, TEF, TENM1, TENT5C, TEX9, TGFBR1, THAP7, THAP7-AS1, THSD7B, THY1, TICRR, TIMD4, TIMM21, TJP3, TLR7, TLX1, TLX1NB, TM4SF4, TMCO5A, TMED1, TMED10P1, TMED3,
TMEM114, TMEM125, TMEM132B, TMEM132C, TMEM132D, TMEM181, TMEM184B, TMEM185A, TMEM185B, TMEM215, TMEM216, TMEM220, TMEM225, TMEM233, TMEM252, TMEM266, TMEM51, TMEM51-AS1, TMEM8B, TMPRSS12, TMPRSS15, TMPRSS5, TMPRSS6, TNFSF11, TNFSF8,
TNK1, TNR, TNS4, TOX2, TOX3, TPD52L3, TPO, TRHDE, TRIM36, TRIM44, TRIM48, TRIM58, TRIM71, TRPC5, TRPM1, TRPM3, TRPM8, TSG1, TSHZ2, TSPAN18, TSSK6, TTBK1, TTC28-AS1, TTC34, TTLL11,
TUBGCP4, TUSC1, TUSC7, TYR, TYRO3P, TYRP1, UBE2G2, UBE2NL, UBE2QL1, UFL1, UGT2A2, UGT2B15, UNC13B, UNC13C, UPB1, USF1, USH2A, USP15, USP18, USP27X, USP29, USP43, USP44, VCF2, VGLL2,
VN1R1, VWA5B1, VWC2, VWC2L, WBP2NL, WDR74, WFDC12, WWC3, XBP1, XCR1, XIRP2, XKR3, XKR4, YARS2, YIPF7, YPEL3, ZBBX, ZBED6, ZBTB14, ZCCHC12, ZCCHC7, ZFAS1, ZFP1, ZFP2, ZFP3,
ZFP30, ZFP37, ZFP69, ZFP90, ZFP92, ZIC1, ZIC2, ZIC4, ZIC5, ZIK1, ZIM2, ZIM3, ZKSCAN2, ZMYM6, ZNF107, ZNF117, ZNF124, ZNF132, ZNF133, ZNF137P, ZNF140, ZNF154, ZNF155, ZNF177, ZNF200,
ZNF229, ZNF264, ZNF268, ZNF280B, ZNF300, ZNF302, ZNF317, ZNF32-AS3, ZNF337, ZNF345, ZNF350, ZNF382, ZNF391, ZNF397, ZNF404, ZNF416, ZNF419, ZNF420, ZNF426, ZNF432, ZNF436-AS1, ZNF439, ZNF440, ZNF441, ZNF443,
ZNF454, ZNF461, ZNF462, ZNF470, ZNF473CR, ZNF479, ZNF480, ZNF485, ZNF491, ZNF493, ZNF501, ZNF502, ZNF506, ZNF510, ZNF512, ZNF514, ZNF528, ZNF529, ZNF530, ZNF536, ZNF540, ZNF562, ZNF567, ZNF578, ZNF582,
ZNF583, ZNF585A, ZNF586, ZNF594, ZNF606, ZNF649, ZNF663P, ZNF667, ZNF676, ZNF7, ZNF724, ZNF732, ZNF735, ZNF736, ZNF737, ZNF749, ZNF75A, ZNF772, ZNF773, ZNF776, ZNF781, ZNF782, ZNF788P, ZNF790, ZNF793,
ZNF799, ZNF8, ZNF804A, ZNF804B, ZNF829, ZNF835, ZNF841, ZNF844, ZNF846, ZNF850, ZNF876P, ZNF880, ZNF883, ZNF98, ZNFX1, ZPBP2, ZRANB2, ZSCAN12P1, ZSCAN32, ZSWIM7, ZWINT
